Organism: Nakaseomyces glabratus CBS 138
Source: Gene Ontology annotations
Aspect: molecular function
Evidence codes: IEA electronic annotation

Genes annotated directly (1):
- CAGL0E06138g: enables, IEA

GO term: fatty acid synthase activity
Catalysis of the reaction: acetyl-CoA + n malonyl-CoA + 2n NADPH + 2n H+ = long-chain fatty acid + n+1 CoA + n CO2 + 2n NADP+.
Identifier: GO:0004312
Synonyms: fatty-acid synthase activity
Parent terms: is a acyltransferase activity, transferring groups other than amino-acyl groups
